phosphatidylglycerol biosynthetic process
Escherichia coli K-12, Gene Ontology annotations

The chemical reactions and pathways resulting in the formation of phosphatidylglycerols, any of a class of phospholipids in which the phosphatidyl group is esterified to the hydroxyl group of glycerol.

Identifier: GO:0006655
Synonyms: phosphatidylglycerol anabolism; phosphatidylglycerol biosynthesis; phosphatidylglycerol formation; phosphatidylglycerol synthesis
Parent terms: is a phosphatidylglycerol metabolic process; is a glycerophospholipid biosynthetic process
Child terms with annotated genes: cardiolipin biosynthetic process (4)
Aspect: biological process
Evidence codes: IBA biological aspect of ancestor; IDA direct assay; IEA electronic annotation

Genes annotated directly (4):
- pgpB (phosphatidylglycerophosphatase B): involved in, IEA
- pgsA (CDP-diacylglycerol--glycerol-3-phosphate 3-phosphatidyltransferase): involved in, IEA
- pgpC (phosphatidylglycerophosphatase C): involved in, IEA
- pgpA (phosphatidylglycerophosphatase A): involved in, IDA PMID:21148555; IDA PMID:2846510; IBA; IEA

Further genes annotated to more specific terms (4):
clsA, clsB, clsC, pssA
